Organism: Homo sapiens
Source: Harmonizome dataset GeneSigDB Published Gene Signatures
Set type: PubMedID
Association: gene-PubMedID associations by PubMedID of publication reporting gene signature
Measurement: association by data aggregation

Genes (14):
SQLE, ERG28, IDI1, NSDHL, COQ2, SC5D, STARD4, CMAS, SCD, TBXAS1, TM7SF2, FDPS, FASN, FADS2

Gene set: 18510698-Table4
Study: PMID:18510698
Link: http://genesigdb.org/genesigdb/signaturedetail.jsp?signatureId=18510698-Table4
